# PMC10385841__F5

Organism: Homo sapiens
Source: Harmonizome dataset PFOCR Pathway Figure Associations 2024
Set type: pathway
Association: protein-pathway associations extracted from figures in published literature
Measurement: association by literature curation

Top networks associated with lipid metabolism identified in PIEs infected with G9P[13] (Pathway Figure Optical Character Recognition, )

Genes (21):
DFFB SUSD6 ETV3 TMCO2 FA2H B3GALT2 GALNS FAM241B CCDC34 TM4SF20 DDX20 CIDEB NAAA CLN3 PBX3 AHNAK ANO7 ARHGAP36 OCIAD2 ADM STON2

Study: PMC10385841
Link: https://pfocr.wikipathways.org/figures/PMC10385841__F5.html
